Set: positive regulation of cell maturation (GO:1903431)
Species: Caenorhabditis elegans
Database: WormEnrichr library GO Biological Process AutoRIF Predicted zscore
Set type: genes predicted for the term from their co-expression with genes already linked to it

Genes (200):
wdfy-3 Y17G7B.21 gly-7 F28C1.3 K10C3.4 lst-6 lrk-1 tbc-13 Y71H2B.8 reps-1 B0198.3 pifk-1A F22G12.4 dip-2 Y43F8C.3 vab-1 cdh-1 trpp-9 hgap-2 slo-1 aakg-1 unc-2 par-1 cst-2 zfp-1
spc-1 hmp-2 unc-71 unc-116 cdk-12 egl-4 Y71G12B.13 F56C9.10 eat-6 adm-2 chc-1 magi-1 piki-1 cbp-1 aat-3 tol-1 ptp-3 cnt-1 hda-4 phkg-1 col-99 dep-1 rabx-5 unc-34 cfi-1
unc-26 lat-1 syg-1 daf-8 pis-1 apa-2 max-1 Y39G10AR.11 R04E5.8 eat-17 magu-1 mpz-1 fbxl-3 B0353.1 plx-1 rpm-1 cnk-1 pod-1 mnk-1 ipla-2 let-765 tsg-101 rpi-2 F54C8.6 frpr-19
M01B12.4 hpo-11 tln-1 sax-7 Y54G2A.26 let-526 fzr-1 crb-1 tbc-14 M04F3.5 T28B11.1 Y56A3A.2 etr-1 dab-1 zag-1 snf-6 egl-27 maco-1 bris-1 toe-4 dkf-2 mrck-1 unc-53 wve-1 unc-44
Y50D7A.8 lin-7 C01F1.6 mca-3 ttc-7 nkb-1 nxf-1 unc-16 fnip-2 gei-8 sel-2 snrp-200 lem-2 dnbp-1 slmp-1 jac-1 dgk-1 rbc-1 gck-4 lin-59 Y64G10A.7 ret-1 Y50D7A.1 unc-11 nlr-1
unc-32 par-3 nhr-119 rimb-1 zfh-2 daf-5 grk-2 F07C6.4 madd-2 daf-4 src-1 unc-51 B0511.12 daf-2 let-711 lin-17 hum-1 hecd-1 zoo-1 Y75B8A.6 pipp-4P vps-50 daf-1 T04C9.1 sma-9
K09F5.6 vps-11 ilcr-2 itsn-1 clh-5 plx-2 cam-1 fmil-1 skn-1 dys-1 ced-1 mtm-10 pqn-20 C24A8.6 vps-15 lin-14 twk-2 mig-38 mtm-3 rga-9 unc-40 gpb-1 unc-70 phkb-1 mep-1
cip-2A dhhc-8 tsct-2 tub-2 Y51F10.3 rde-12 unc-73 ama-1 lin-36 ssl-1 gldi-2 shn-1 egg-6 attf-3 ubxn-3 gogo-1 pqn-87 egl-10 nhl-2 ten-1 sam-10 set-16 aex-3 Y75B8A.13 rbc-2
